GO term: rhombomere boundary formation
Species: Danio rerio
Database: Gene Ontology annotations
Description: The process that gives rise to a rhombomere boundary. This process pertains to the initial formation of a boundary delimiting a rhombomere. Rhombomeres are transverse segments of the developing rhombencephalon that are lineage restricted, express different genes from one another, and adopt different developmental fates. Rhombomeres are numbered in anterior to posterior order.
Identifier: GO:0021654
Parent terms: is a formation of anatomical boundary; part of rhombomere formation
Aspect: biological process
Evidence codes: IGI genetic interaction; IMP mutant phenotype

Genes annotated directly (9):
- efnb2a (ephrin B2a): acts upstream of or within, IGI with ZFIN:ZDB-MRPHLNO-050522-1, ZFIN:ZDB-MRPHLNO-050523-1 PMID:15797022; IGI with ZFIN:ZDB-MRPHLNO-050522-1, ZFIN:ZDB-MRPHLNO-050712-3 PMID:19135438
- egr2b (early growth response 2b): acts upstream of or within, IMP PMID:11923201
- epha4a (eph receptor A4a): acts upstream of or within, IGI with ZFIN:ZDB-MRPHLNO-050522-1, ZFIN:ZDB-MRPHLNO-050523-1 PMID:15797022; IMP PMID:15797022; IGI with ZFIN:ZDB-MRPHLNO-050522-1, ZFIN:ZDB-MRPHLNO-050712-3 PMID:19135438; IMP PMID:22764046
- mafba (MAF bZIP transcription factor Ba): acts upstream of or within, IMP PMID:9012518; IMP PMID:9425134
- med12 (mediator complex subunit 12): acts upstream of or within, IMP PMID:21533047
- mib1 (MIB E3 ubiquitin protein ligase 1): acts upstream of or within, IMP PMID:19705151
- notch1b (notch receptor 1b): acts upstream of or within, IGI with ZFIN:ZDB-GENO-110113-7, ZFIN:ZDB-MRPHLNO-041207-7 PMID:19705151
- rfng (RFNG O-fucosylpeptide 3-beta-N-acetylglucosaminyltransferase): acts upstream of or within, IMP PMID:22764046
- sfpq (splicing factor proline/glutamine-rich): acts upstream of or within, IMP PMID:28392072
